spermatogenic failure 5
Mus musculus, Alliance of Genome Resources disease annotations

A spermatogenic failure that is characterized by autosomal recessive inheritance of large-headed, multiflagellar, polyploid spermatozoa that has material basis in mutation in the AURKC gene on chromosome 19q13.

Identifier: DOID:0070183
Synonyms: Infertility associated with multi-tailed spermatozoa and excessive deoxyribonucleic acid; infertility associated with multi-tailed spermatozoa and excessive DNA; infertility associated with multitailed spermatozoa and excessive DNA; macrocephalic sperm head syndrome; male infertility due to macrozoospermia; male infertility with large-headed, multiflagellar, polyploid spermatozoa
Parent terms: is a autosomal recessive disease; is a spermatogenic failure
Evidence codes: IEA electronic annotation

Associated genes (1):
- Aurkc (aurora kinase C): implicated via orthology, IEA based on AURKC (Hsa)
